Gene set: TRIM41
Species: Homo sapiens
Database: Harmonizome dataset Pathway Commons Protein-Protein Interactions
Description: tripartite motif containing 41. This gene encodes a member of the tripartite motif (TRIM) family. The TRIM family is characterized by a signature motif composed of a RING finger, one or more B-box domains, and a coiled-coil region. This encoded protein may play a role in protein kinase C signaling. Multiple transcript variants encoding different isoforms have been found for this gene. [provided by RefSeq, Oct 2011] (NCBI Entrez Gene Database, 90933)
Link: http://www.ncbi.nlm.nih.gov/gene/90933
Set type: interacting protein
Association: protein-protein associations from low-throughput or high-throughput protein-protein interaction data
Measurement: association by data aggregation

Genes (416):
RPL3, SRSF9, F8, DDX1, MOV10, SRSF1, RPS4X, FAM193A, SNRPD1, PRKAR2A, MAP1B, DAZAP1, ZBTB8B, RPL18A, RPS9, SSR4, KEAP1, MAP4, ILF2, TRIM52, SRSF10, PLOD1, ENO2, CFL1, CEP192,
SRSF4, RPL4, SHKBP1, PABPC1, ACTBL2, RPLP1, SEC61A1, DHX8, KRT24, TUBB, ANKRD44, RPS2, SLC25A3, DNAJC10, HNF4A, EIF5A, NFATC4, PPIA, TBK1, RBMX, TUBB2A, RBBP6, AIFM1, HNRNPD, AKTIP,
ATP5F1B, PTBP1, PDIA6, ILF3, UBE2D2, AGO3, CKB, ZBTB48, TRIM4, SF3A1, ATG4B, C1QBP, RUVBL1, TAF15, IQSEC1, NUCLEOLIN, HNRNPM, IQGAP2, VIM, HSPA9, LTV1, RUVBL2, TPR, MYO1B, PCMT1,
KLHL12, MTHFD1L, YAE1, PRKCZ, KHSRP, PLOD3, STK3, RPS16, TRAIP, KHDRBS1, TRAP1, S100A9, NEDD4L, FUS, HADHA, SNRPC, CCT7, SFPQ, UBE2I, SET, KRT5, RASSF5, ZNF326, KRT2, TRIM17,
EEF1A2, CCT4, SLC25A13, NOTCH2, UBE2L3, RBM15, SMC3, HNRNPDL, RPL6, EWSR1, HSPA4L, SEC16A, PRKCB, CLINT1, RBM12B, RPL21, ELAVL1, ABRAXAS2, SDHA, ZCCHC8, DHX9, BRAP, APC, AGO2, RPL14,
SAMHD1, CLTCL1, HADHB, HNRNPAB, GMPS, SRRM2, TBKBP1, HSP90AA1, GRB2, HSPA1L, CCT8, SRRT, PKM, MAP1S, KPNA2, DAP3, CTPS1, PPP1R9B, FOXK2, BUB3, SRSF3, DDX17, DHX15, PRDX3, DLAT,
PRKCA, KYAT3, RPLP2, SEC24B, MTHFD1, RAD21, CIZ1, NONO, MAP7D1, TUBA1C, SLC25A6, PURA, DDX5, H2BC21, SNX18, ENTR1, GABARAP, TXN, ZNF263, SRSF2, TUBB1, RPL38, BAG4, HSP90AB1, COXFA4,
HNRNPUL1, TNRC6B, SERBP1, FLNC, ATP1A1, HNRNPUL2, MAP1LC3A, SNRPE, NUP214, KRT1, EEF1G, COPB1, CSNK2A2, ALDH1B1, KRT14, PDXK, TRA2A, TRIM28, RCBTB1, TUFM, HNRNPA1, DDX3X, MRPS14, SAFB2, MAT2A,
SQSTM1, MPP3, OAT, USP10, NEK1, C18orf32, PRDX2, AGO1, UBA52, HSPH1, SF3B3, KRT9, PRKCI, PRKDC, PRPF39, DOCK7, ATP5F1A, TIAL1, FLG2, KRI1, NIPSNAP1, CCT6A, BEND5, POFUT2, STK4,
IRS4, RBM3, ARHGEF2, PRPF6, ATG3, TUBA3C, RASSF1, DSP, HNRNPH1, DGAT2L7P, ACTB, SNRPG, HNRNPA2B1, KRT13, KRT75, HSPA6, RBM22, GRWD1, TUBA4A, MCM3, PPP6R2, MAGED1, CCT2, RPL13, FOXK1,
ANKRD28, TCP1, NCOA5, GAPDH, PPP6R1, FYCO1, MYCBP2, PPP1R9A, RPLP0, TRIM21, NIPSNAP2, RPS13, DENND3, MSH6, HECTD1, SPTAN1, MRPS22, HSPA1B, SRSF7, PPP1CC, RRP1, MTMR3, RPL11, APOBEC3B, RPL18,
TFG, UBR5, ACACB, HNRNPK, ZNF473, MATR3, CSTB, PCNA, EPRS1, SAFB, ZNF638, PRPF38B, NME1, FBF1, PHGDH, DDX20, PRDX1, SRP9, RTCB, HSPA7, TECR, EFTUD2, RNF2, PPA1, PRKCD,
RPS20, MRPS11, IKBKG, SPTBN1, HSP90AB2P, RASSF8, HNRNPH2, RBM14, PSMB5, CSNK2A1, SNRNP200, RCN2, GMDS, HNRNPL, PRDX6, MCCC2, SYNCRIP, RPL31, EEF2, SLC25A5, CYP2C8, ALDH3A2, ALB, CAD, GSTP1,
ACTA2, XRN2, YLPM1, CHTOP, SSBP1, LRRC47, RPS3, CHD2, GART, MARS1, UBC, DARS1, TMEM160, KRT10, HNRNPR, AMPD1, HSPA8, IQCB1, HNRNPU, HNRNPCL1, MDH2, DLD, ZBTB8A, CPSF6, RPS8,
TIMM50, RBM15B, DYNC1H1, NEK4, PEF1, HNRNPA0, HNRNPH3, APP, GABARAPL2, TIA1, HNRNPF, TUBB4B, HSPA5, EPS8, HNRNPC, TRIM26, RCC2, PLEKHG1, NAP1L1, MIF, FASN, ATG7, PDCD6IP, HNRNPA3, STRBP,
DNAJA1, EXOSC2, HACD3, EIF5A2, LGALS3BP, RPS14, MTAP, IGF2BP1, RPS17, SMC1A, SNRPD3, ERH, KRT71, RPL8, SRPK2, DNAJB1, RBMXL2, HSPA4, EEF1A1, NPM1, CCT5, SEC23A, PPP6C, RPL5, THOC6,
NFKB1, HSPB1, SRPX, TARDBP, RNPS1, PHF7, SMARCC2, GFAP, CLTC, AHCY, PDCD6, MAP1A, DNAJC7, KRT27, ATG4A, NSMAF
